# Vaccinia virus Ankara Early transcription factor 70 kDa subunit

Organism: Homo sapiens
Source: Enrichr library Virus-Host PPI P-HIPSTer 2020
Set type: human proteins that interact, or are predicted to interact, with a virus or viral protein
Resource: http://phipster.org/

Genes (45):
INO80, PABPC1, YWHAH, YWHAZ, SRC, ARRB2, EIF4A3, DDX3X, CHD1, TERF2, TERF1, GRB2, ESR1, YWHAE, SFN, APP, YWHAG, BAG3, RBL2, EP300, MAGOH, ATM, ZRANB3, CHD4, CHD1L,
STAT1, SMARCA4, ELAVL1, PKM, CHD2, EIF4A1, STAT3, EP400, BRCA1, ERCC6L2, SMARCA5, CDK2, RB1, SMARCAL1, SIRT1, SMARCAD1, YWHAQ, VCP, RBL1, YWHAB
